# hormone metabolic process

Organism: Rattus norvegicus
Source: Gene Ontology annotations
Aspect: biological process
Evidence codes: IEA electronic annotation; ISO sequence orthology; ISS sequence or structural similarity

The chemical reactions and pathways involving any hormone, naturally occurring substances secreted by specialized cells that affects the metabolism or behavior of other cells possessing functional receptors for the hormone.

Genes annotated directly (4):
- Ghr (growth hormone receptor): involved in, IEA; ISO
- Ace (angiotensin I converting enzyme): involved in, ISS; ISO
- Enpp1 (ectonucleotide pyrophosphatase/phosphodiesterase 1): involved in, ISO
- Papss2 (3'-phosphoadenosine 5'-phosphosulfate synthase 2): involved in, ISO

Genes annotated directly: acts upstream of or within, ISO (18):
Agt, Ahdc1, Arl15, Bbs1, Crhbp, Ddo, Duox2, Foxa1, Ghrhr, Htt, Lep, Naglu, Nr5a1, Prlhr, Ptpn11, Safb, Selenom, Wnt4

Further genes annotated to more specific terms (212):
Cpq, Ugt1a7c, Akr1c12, Pdx1, Hsd17b7, Hsd3b5, Hsd11b1, Scg5, Rdh12, Schip1, Akr1b1, Ctsk, Pcsk6, Dio2, Dio1, Hsd17b3, Rdh13, Aldh1a3, Sult1b1, Cpa4, Akr1d1, Ugt2b35, Ces2f, Ugt2b15, Cyp11b2l1,
Ugt1a2, Anpep, Cyp1a2, Sult1e1, Prep, Rbp2, Dhrs9, Pnpla2, Cyp3a2, Slc16a2, Aldh1a1, Lrat, Cyp11a1, Dgat2, Hsd3b1, Hsd17b10, Cyp27a1, Srd5a1, Ace2, Hsd17b11, Yipf5, Pdgfra, Pcsk2, Dgat1, Hsd17b2,
Ces2h, Ces2c, Crabp2, Cel, Ugt1a5, Cpa3, Chst8, Adm, Adh6a, Rbp4, Pnlip, Foxe1, Hsd3b2, Ero1b, Prkcd, Cpe, Tg, Stard3, Cesl1, Asmt, Dhrs7, Rdh10, Prcp, Iyd, Adh1c,
Ugt1a8, Cyp11b3, Slc5a5, Akr1c19, Akr1c2, Cyp2w1, Ces1d, Stat5b, Ces2e, Rdh7, Furin, Chst10, Med1, Mep1a, Adam10, Aldh1a2, Cyp1b1, Crym, Cyp3a9, Rdh11, Scp2, Plekha1, Dhrs3, Lipe, Cyp26a1,
Bco1, Comt, Hfe, Adh4, Slc16a10, Gnaq, Inhba, Ednrb, Hsd17b4, Shh, Ctsb, Dhrs2, Ins2, Ces2el1, Adh7, Tspo, Ces2i, Cyp1a1, Ece1, Ctsl, Pcsk5, Adh6, Cyp11b1, Cga, Sult2a1,
Akr1c13, Ugt2b7, Akr1c3, Slco4a1, Aanat, Akr1c12l1, Cyp17a1, Enpep, Ace3, Cyp26c1, Cyp21a1, Cyp2c11, Rdh8, Slc30a8, Gcnt4, Awat2, Cyp19a1, Ces2a, Ugt1a6a, Scarb1, Retsat, Ece2, Cyp11b2, Hsd17b6, Atp6ap2,
Ces1a, Rdh16, Spp1, Rbp1, Cyp2s1, Afp, Ugt2b1, Dhrs4, Corin, Ren, Rpe65, Cyp2j4, Sgpl1, Rdh14, Sdr16c5, Scnn1b, P4hb, Srd5a2, Hsd3b3, Pcsk1, Ugt1a3, Star, Plb1, Pnpla4, Disp1,
Prkce, Tpo, Akr1b10, Tiparp, Aox1, Slc26a7, Mme, Pcsk1n, Cyp2d4, Cyp46a1, Akr1c1, Akr1c14, Cyp26b1, Ttr, Gulp1, Ugt1a1, Pcsk4, Dio3, Ces1dl1, Hsd17b8, Hsd17b12, Fabp1, Cacna1h, Ide, Ces1f,
Ces1c, Ces2j, Akr1b15, Hid1, Fdx1, Sult1a1, Hsd17b1, Aldh1a7, Esr1, Ces1e, Duox1, Aldh8a1

Identifier: GO:0042445
Synonyms: hormone metabolism
Parent terms: is a metabolic process; is a regulation of hormone levels
Child terms with annotated genes: C21-steroid hormone metabolic process (35); androgen metabolic process (31); estrogen metabolic process (39); mineralocorticoid metabolic process (9); peptide hormone processing (33); melatonin metabolic process (2); thyroid hormone metabolic process (26); hormone biosynthetic process (40); hormone catabolic process (16); retinol metabolic process (63); retinoic acid metabolic process (25)
